GO term: ribosome biogenesis
Species: Dictyostelium discoideum
Database: Gene Ontology annotations
Description: A cellular process that results in the biosynthesis of constituent macromolecules, assembly, and arrangement of constituent parts of ribosome subunits; includes transport to the sites of protein synthesis.
Identifier: GO:0042254
Synonyms: ribosome biogenesis and assembly
Parent terms: is a ribonucleoprotein complex biogenesis
Child terms with annotated genes: ribosomal subunit export from nucleus (13); rRNA processing (160); ribosome assembly (26); ribosomal large subunit biogenesis (60); ribosomal small subunit biogenesis (74)
Aspect: biological process
Evidence codes: IBA biological aspect of ancestor; IEA electronic annotation; ISS sequence or structural similarity

Genes annotated directly (3):
- DDB_G0276085 (hypothetical protein): involved in, IEA; IBA
- dhx37 (DEAD/DEAH box helicase): acts upstream of or within, ISS
- rrs1 (ribosome biogenesis regulatory protein): acts upstream of or within, ISS | involved in, IEA

Genes annotated directly: involved in, IEA (18):
- bms1l (BMS1-like ribosome biogenesis protein)
- DDB_G0275403 (hypothetical protein)
- DDB_G0276121 (hypothetical protein)
- DDB_G0278331 (hypothetical protein)
- DDB_G0280805 (hypothetical protein)
- DDB_G0281839 (BOP1, N-terminal domain-containing protein)
- DDB_G0289415 (hypothetical protein)
- gtpbp5 (GTP-binding protein 5)
- nat10 (hypothetical protein)
- nhp2l1 (U4/U6 small nuclear ribonucleoprotein)
- nola1 (Gar1 family protein)
- nola3 (H/ACA RNP complex subunit 3)
- rcl1 (RNA 3'-terminal phosphate cyclase family protein)
- rpl7a (60S ribosomal protein L7a)
- rplP0 (60S acidic ribosomal protein P0)
- sbds (Shwachman-Bodian-Diamond syndrome protein)
- wdr12 (NLE domain-containing protein)
- wdr75 (U3 small nucleolar ribonucleoprotein)

Genes annotated directly: involved in, IBA (4):
DDB_G0285955, nvl, ddx31, grwd1

Further genes annotated to more specific terms (186):
bxdc1, bxdc2, bxdc5, bysl, cirh1a, DDB_G0267572, DDB_G0267670, DDB_G0267822, DDB_G0267872, DDB_G0268212, DDB_G0268990, DDB_G0269312, DDB_G0269502, DDB_G0269676, DDB_G0269722, DDB_G0269830, DDB_G0270202, DDB_G0270496, DDB_G0271100, DDB_G0271724, DDB_G0271796, DDB_G0272090, DDB_G0272176, DDB_G0272178, DDB_G0272686,
DDB_G0272777, DDB_G0272953, DDB_G0273417, DDB_G0273547, DDB_G0274505, DDB_G0275433, DDB_G0275633, DDB_G0275919, DDB_G0276213, DDB_G0276255, DDB_G0276413, DDB_G0276449, DDB_G0276783, DDB_G0276815, DDB_G0277279, DDB_G0277359, DDB_G0277479, DDB_G0277775, DDB_G0278435, DDB_G0278493, DDB_G0278751, DDB_G0279039, DDB_G0279205, DDB_G0279321, DDB_G0279755,
DDB_G0279809, DDB_G0279821, DDB_G0279835, DDB_G0280251, DDB_G0280463, DDB_G0281097, DDB_G0281621, DDB_G0282497, DDB_G0282549, DDB_G0282901, DDB_G0282961, DDB_G0283013, DDB_G0283949, DDB_G0284343, DDB_G0284383, DDB_G0284539, DDB_G0284817, DDB_G0285377, DDB_G0285489, DDB_G0285543, DDB_G0285875, DDB_G0286199, DDB_G0286641, DDB_G0286941, DDB_G0288135,
DDB_G0288255, DDB_G0288609, DDB_G0289235, DDB_G0290029, DDB_G0290031, DDB_G0290181, DDB_G0290425, DDB_G0290553, DDB_G0290555, DDB_G0291310, DDB_G0291740, DDB_G0292146, DDB_G0292468, DDB_G0292692, DDB_G0293412, DDB_G0293562, DDB_G0293614, DDB_G0293938, DDB_G0294292, DDB_G0295715, ddx10, ddx18, ddx27, ddx47, ddx49,
ddx52, ddx55, ddx56, dimt1l, drpp30, drpp40, eftud1, eIF6, emg1, eriA, esf2, exosc10, fbl, fcf1, fsjB, fsjC, helA, imp3, imp4, lsm6, ltv1, mak16l, mdn1, mpp10, mrd1,
mrps4, mrt4, nip7, nmd3, nog1, nol1, nol10, nol5a, nol6, nol9, nola2, nola4, nop14, pno1, pop1, pop4, ppan, pwp1, pwp2, ranA, ranB, rexo1, rexo4, rio1, rio2,
rlp24, rpl14, rpl35, rpl35a, rpl37, rpl5, rpl7, rps12, rps13, rps14, rps16, rps19, rps21, rps27, rps28, rps5, rps6, rps7, rps9, rpsA, sas10, sdad1, utp11, utp13, utp14,
utp15, utp18, utp20, utp23, utp5, utp6, wdr18, wdr3, wdr36, wdr46, xpo1
